GO term: molybdopterin synthase complex
Species: Rattus norvegicus
Database: Gene Ontology annotations
Description: A heterotetrameric protein complex that catalyses sulfur transfer from the sulfur carrier subunit of molybdopterin synthase to precursor Z to synthesize molybdopterin as part of molybdopterin cofactor (Moco) biosynthesis. In E. coli the subunits are MoaE and MoaD; in human, MOCS2B and MOCS2A. Moco biosynthesis and its constituent molecules are evolutionarily conserved.
Identifier: GO:1990140
Synonyms: molybdopterin converting factor complex; MPT synthase complex
Parent terms: is a sulfurtransferase complex
Aspect: cellular component
Evidence codes: IEA electronic annotation; ISO sequence orthology; ISS sequence or structural similarity

Genes annotated directly (1):
- Mocs2 (molybdenum cofactor synthesis 2): part of, IEA; ISS; ISO
